cortical actin cytoskeleton organization (GO:0030866)
Mus musculus, miEAA, GO Annotations indirect mature

microRNAs (65):
mmu-miR-541-5p, mmu-miR-582-5p, mmu-miR-30e-5p, mmu-miR-30d-5p, mmu-miR-1192, mmu-miR-669c-3p, mmu-miR-466n-3p, mmu-miR-223-3p, mmu-let-7b-5p, mmu-miR-495-3p, mmu-miR-30a-5p, mmu-miR-200c-3p, mmu-miR-329-3p, mmu-miR-511-3p, mmu-miR-706, mmu-miR-452-5p, mmu-miR-324-3p, mmu-miR-3082-5p, mmu-miR-200b-3p, mmu-miR-466i-3p, mmu-miR-190a-5p, mmu-miR-702-3p, mmu-miR-9-5p, mmu-miR-124-3p, mmu-miR-351-5p,
mmu-miR-692, mmu-miR-6393, mmu-miR-298-5p, mmu-miR-1927, mmu-miR-30b-5p, mmu-miR-669f-3p, mmu-miR-758-3p, mmu-miR-339-5p, mmu-miR-292a-5p, mmu-miR-669e-3p, mmu-miR-466f-3p, mmu-miR-3473c, mmu-miR-466h-3p, mmu-miR-149-5p, mmu-miR-340-5p, mmu-miR-30c-5p, mmu-miR-3093-3p, mmu-miR-34b-5p, mmu-miR-10b-5p, mmu-miR-429-3p, mmu-miR-463-5p, mmu-miR-494-3p, mmu-miR-186-5p, mmu-miR-377-3p, mmu-miR-125b-5p,
mmu-miR-290a-5p, mmu-miR-296-3p, mmu-miR-7b-5p, mmu-miR-148a-3p, mmu-miR-10a-5p, mmu-miR-136-5p, mmu-miR-19a-3p, mmu-miR-26a-5p, mmu-miR-384-5p, mmu-miR-466f-5p, mmu-miR-467f, mmu-miR-466q, mmu-miR-672-3p, mmu-miR-362-3p, mmu-miR-455-5p
